Organism: Danio rerio
Source: FishEnrichr library GO Biological Process 2018
Set type: genes annotated to a Gene Ontology biological process

Genes (15):
smu1b, cpsf3, sart3, scnm1, smu1a, slu7, magoh, dbr1, rnps1, tnpo3, lsm8, ncbp2, rbfox1l, rnf113a, snapc3

Set: RNA splicing (GO:0008380)
